Organism: Mus musculus
Source: Gene Ontology annotations
Aspect: molecular function
Evidence codes: IBA biological aspect of ancestor; IDA direct assay; IEA electronic annotation; ISO sequence orthology; ISS sequence or structural similarity

Genes annotated directly (7):
- Ap1ar (adaptor-related protein complex 1 associated regulatory protein): enables, IEA; ISO; IBA
- Clhc1 (clathrin heavy chain linker domain containing 1): enables, IDA PMID:19010779
- Clta (clathrin light chain A): enables, IDA PMID:19010779
- Ldlrap1: enables, ISS; IEA; ISO
- Rab32 (RAB32, member RAS oncogene family): enables, ISO
- Rab38 (RAB38, member RAS oncogene family): enables, IEA; ISO
- Sidt2 (SID1 transmembrane family, member 2): enables, IDA PMID:28724756

GO term: AP-1 adaptor complex binding
Binding to an AP-1 adaptor complex. The AP-1 adaptor complex is a heterotetrameric AP-type membrane coat adaptor complex that consists of beta1, gamma, mu1 and sigma1 subunits and links clathrin to the membrane surface of a vesicle. In at least humans, the AP-1 complex can be heterogeneric due to the existence of multiple subunit isoforms encoded by different genes (gamma1 and gamma2, mu1A and mu1B, and sigma1A, sigma1B and sigma1C).
Identifier: GO:0035650
Parent terms: is a protein-containing complex binding
